MP_ABNORMAL_HEART_AND_GREAT_VESSEL_ATTACHMENT
Mus musculus, MSigDB 2026.2.Mm, Mammalian Phenotype Ontology

any anomaly in the in the position or pattern of the connection site of the heart to any of the primary vessels, including the superior vena cavae, inferior vena cavae, pulmonary artery, pulmonary veins, and aorta

Exact source: MP:0010425

Members (207):
Bmp10, Morc2a, Hoxa3, Dnai1, B9d2, Vangl2, Lama5, Gata4, Tulp4, Cep290, Ednra, Nxn, Cfap53, Dvl3, Matr3, Mks1, Rbpms, Hspg2, Adamts6, Pax9, Dnah5, Foxj1, Nrp1, Ccp110, Sec24b,
4933434E20Rik, Ccdc39, Mapk7, Cited2, Fbln1, Ciroz, Pdgfrb, Tab1, Bmpr2, Gata3, Ssr1, Phc1, Ift88, Lrp2, Rere, Pax3, Sox4, Cimap3, Ephb4, Trip11, Ece1, Adam19, Nf1, Myh10, Baz1b,
Pigv, Ntf3, Pds5a, Ift27, Ptpn11, Sox11, Pdgfra, Fgfr2, Dctn5, Wnt5a, Slc20a2, Npat, Rpl5, Cert1, Bicc1, Zfp366, Ackr3, Tcf7l2, Meis2, Robo1, Col4a2, Dock1, Cntrl, Foxp1, Flna,
Cir1, Ift74, Lefty2, Ap2b1, Evl, Pitx2, Actn4, Carm1, Aip, Ets1, Slit2, Cfc1, Plxnd1, Rxra, Pierce1, Nek8, Smg9, Hey2, Arid2, Zic2, Fuz, Amn, Cplane2, Dhrs3, Sinhcaf,
Gldc, Hic2, Kctd15, Cplane1, Jun, Gja5, Acvr2b, Pcsk6, Gpc3, Shroom3, Dnm2, Pskh1, Invs, Qrich1, Megf8, Setd5, Sh3pxd2a, Brd2, Psme4, Ndst1, Sufu, Ror2, Tbx1, Vegfa, Qsox1,
Wdfy3, Zfpm2, Edn1, Smad7, Prickle1, Tll1, Dhx35, Zbtb14, Mgrn1, Hhex, Pkd1, Nkx2-5, Crkl, Chrd, Luzp1, Psph, Daw1, Daam1, Foxh1, Gbx2, Tmem67, Wdr11, Jarid2, Kat6a, Chtop,
Tbc1d32, Cers1, Nodal, Atg16l1, Tgfb2, Dnah11, Ermp1, Pdzk1, Psen1, Jmjd6, Mecom, Ssr2, Cc2d2a, Pcsk5, Atp11a, Prdm1, Anks6, Sema3c, Ift25, Kif7, Slit3, Snx17, Adamts3, Hoxa1, Dvl2,
Patz1, Zic3, Pcnt, H13, Pbx1, Mmp21, Ift140, Rpgrip1l, Smarca4, Rdh10, Odad2, Bicra, Dnaaf4, Smad6, Mrtfb, Pnn, Hectd1, Fgf15, Ltbp1, Lefty1, Ate1, Ptk7, Tgfbr3, Parva, Nat8f5,
Tfap2a, Drc1, Mosmo, Wdpcp, Aldh1a2, Pdpn, Nprl3
